# Signaling by VEGF

Organism: Rattus norvegicus
Source: Reactome, Enrichment Map gene sets
Note: members projected from human orthologs

Genes (96):
- Abi1 (abl-interactor 1)
- Abi2 (abl-interactor 2)
- Akt1 (AKT serine/threonine kinase 1)
- Akt2 (AKT serine/threonine kinase 2)
- Akt3 (AKT serine/threonine kinase 3)
- Axl (Axl receptor tyrosine kinase)
- Baiap2 (BAR/IMD domain containing adaptor protein 2)
- Bcar1 (BCAR1 scaffold protein, Cas family member)
- Brk1 (BRICK1 subunit of SCAR/WAVE actin nucleating complex)
- Calm3 (calmodulin 3)
- Cav1 (caveolin 1)
- Cdc42 (cell division cycle 42)
- Cdh5 (cadherin 5)
- Crk (CRK proto-oncogene, adaptor protein)
- Ctnnb1 (catenin beta 1)
- Ctnnd1 (catenin delta 1)
- Cyba (cytochrome b-245 alpha chain)
- Cybb (cytochrome b-245 beta chain)
- Cyfip1 (cytoplasmic FMR1 interacting protein 1)
- Cyfip2 (cytoplasmic FMR1 interacting protein 2)
- Elmo1 (engulfment and cell motility 1)
- Elmo2 (engulfment and cell motility 2)
- Flt1 (Fms related receptor tyrosine kinase 1)
- Flt4 (Fms related receptor tyrosine kinase 4)
- Fyn (FYN proto-oncogene, Src family tyrosine kinase)
- Hras (HRas proto-oncogene, GTPase)
- Hsp90aa1 (heat shock protein 90 alpha family class A member 1)
- Hspb1 (heat shock protein family B (small) member 1)
- Itgav (integrin subunit alpha V)
- Itgb3 (integrin subunit beta 3)
- Jup (junction plakoglobin)
- Kdr (kinase insert domain receptor)
- Kras (KRAS proto-oncogene, GTPase)
- Mapk11 (mitogen-activated protein kinase 11)
- Mapk12 (mitogen-activated protein kinase 12)
- Mapk13 (mitogen activated protein kinase 13)
- Mapk14 (mitogen activated protein kinase 14)
- Mapkap1 (MAPK associated protein 1)
- Mapkapk2 (MAPK activated protein kinase 2)
- Mapkapk3 (MAPK activated protein kinase 3)
- Mlst8 (MTOR associated protein MLST8)
- Mtor (mechanistic target of rapamycin kinase)
- Ncf1 (neutrophil cytosolic factor 1)
- Ncf2 (neutrophil cytosolic factor 2)
- Ncf4 (neutrophil cytosolic factor 4)
- Nck1 (NCK adaptor protein 1)
- Nck2 (NCK adaptor protein 2)
- Nckap1 (NCK-associated protein 1)
- Nckap1l (NCK associated protein 1 like)
- Nos3 (nitric oxide synthase 3)
- Nras (NRAS proto-oncogene, GTPase)
- Nrp1 (neuropilin 1)
- Nrp2 (neuropilin 2)
- Pak1 (p21 (RAC1) activated kinase 1)
- Pak2 (p21 (RAC1) activated kinase 2)
- Pak3 (p21 (RAC1) activated kinase 3)
- Pdpk1 (3-phosphoinositide dependent protein kinase-1)
- Pgf (placental growth factor)
- Pik3ca (phosphatidylinositol-4,5-bisphosphate 3-kinase, catalytic subunit alpha)
- Pik3cb (phosphatidylinositol-4,5-bisphosphate 3-kinase, catalytic subunit beta)
- Pik3r1 (phosphoinositide-3-kinase regulatory subunit 1)
- Pik3r2 (phosphoinositide-3-kinase regulatory subunit 2)
- Plcg1 (phospholipase C, gamma 1)
- Prkaca (protein kinase cAMP-activated catalytic subunit alpha)
- Prkacb (protein kinase cAMP-activated catalytic subunit beta)
- Prkca (protein kinase C, alpha)
- Prkcb (protein kinase C, beta)
- Prkcd (protein kinase C, delta)
- Prkcz (protein kinase C, zeta)
- Prr5 (proline rich 5)
- Ptk2 (protein tyrosine kinase 2)
- Ptk2b (protein tyrosine kinase 2 beta)
- Pxn (paxillin)
- Rac1 (Rac family small GTPase 1)
- Rasa1 (RAS p21 protein activator 1)
- Rhoa (ras homolog family member A)
- Rictor (RPTOR independent companion of MTOR, complex 2)
- Rock1 (Rho-associated coiled-coil containing protein kinase 1)
- Rock2 (Rho-associated coiled-coil containing protein kinase 2)
- Sh2d2a (SH2 domain containing 2A)
- Shb (SH2 domain containing adaptor protein B)
- Shc2 (SHC adaptor protein 2)
- Sphk1 (sphingosine kinase 1)
- Src (SRC proto-oncogene, non-receptor tyrosine kinase)
- Them4 (thioesterase superfamily member 4)
- Trib3 (tribbles pseudokinase 3)
- Vav1 (vav guanine nucleotide exchange factor 1)
- Vav2 (vav guanine nucleotide exchange factor 2)
- Vav3 (vav guanine nucleotide exchange factor 3)
- Vegfa (vascular endothelial growth factor A)
- Vegfb (vascular endothelial growth factor B)
- Vegfc (vascular endothelial growth factor C)
- Vegfd (vascular endothelial growth factor D)
- Wasf1 (WASP family member 1)
- Wasf2 (WASP family member 2)
- Wasf3 (WASP family member 3)

Identifier: 10184841
